Organism: Homo sapiens
Source: Rat Genome Database Pathway Ontology annotations
Evidence codes: ISO sequence orthology

Genes annotated directly (1):
- MAP2K6 (mitogen-activated protein kinase kinase 6): ISO PMID:15722372

Further genes annotated to more specific terms (177):
ITGA4, HLA-DRB5, TCF7L2, CACNB4, HLA-DRB4, CACNB3, ACTN3, EIF4G1, ACTC1, ACE, ACTG1, ADCY5, ITGB1, RAC3, ITGB8, TPM3, CTNNA3, ITGB4, SGCG, ADCY3, JUP, ITGA8, PRKX, RYR2, CASP9,
HLA-B, MYH9, HLA-DRA, ACTN4, MYH15, ITGA2, CASP3, LEF1, HLA-G, PKP2, ITGA7, PRKAA1, MYH7, RAC1, ITGB7, GNAS, EIF4G3, ITGB5, ITGB3, SGCD, PRKAB1, CACNA2D4, SLC8A1, HLA-DMA, CD80,
CD40, MYH6, CACNG2, TPM2, ACTB, TGFB3, TNNI3, ADCY1, TPM1, MYH11, MYH2, CCND1, PRKACA, PRKAA2, ITGA11, EMD, ADCY6, CACNG1, TNF, CACNG7, MYH10, EIF4G2, HLA-DQB1, ITGA3, PRKAG1,
IGF1, LAMA2, SGCB, GJA1, PLN, ITGA2B, ITGA5, ITGA9, CD28, MYL2, SGCA, HLA-DMB, HLA-DOB, ITGB6, CTNNB1, CACNB2, CACNA1D, TNNT2, ITGA6, HLA-A, HLA-F, CASP8, ITGAL, PRKAG2, DSP,
HLA-DPB1, DSC2, ADCY7, ADCY8, ITGA10, HLA-E, MYL3, CACNG8, PRF1, DSG2, CAV1, TTN, ITGAV, CACNG5, ATP2A2, BID, ACTN1, TCF7L1, HLA-DOA, ADCY4, CACNA1S, CACNA1F, LMNA, PRKACG, HLA-DRB3,
MYH13, CACNA2D2, ITGB2, HLA-DPA1, MYH3, CD55, ABL1, PRKAB2, MYH8, FYN, CACNA1C, ICAM1, HLA-DQA2, HLA-DRB1, CACNA2D1, CXADR, CACNB1, ACTN2, ADRB1, IL6, DES, CTNNA2, CACNG6, DAG1, PRKAG3,
MYH1, TGFB1, TCF7, ADCY9, MYH14, TNNC1, CACNG3, CTNNA1, CACNA2D3, CD40LG, CYCS, TGFB2, RAC2, CD86, MYH7B, ABL2, PRKACB, CACNG4, MYBPC3, ADCY2, ITGA1, MYH4, CDH2, HLA-DQA1, HLA-C,
TPM4, DMD

Pathway: cardiomyopathy pathway
Cardiomyopathy - a general diagnostic term designating primary noninflammatory disease of the heart muscle, often of obscure or unknown etiology and not the result of ischemic, hypertensive, congenital, valvular, or pericardial disease. It is usually subdivided into dilated, hypertrophic, and restrictive cardiomyopathy (1). Cardiomyopathy is the deterioration of the cardiac muscle of the heart wall.
Identifier: PW:0000022
Parent terms: is a cardiovascular system disease pathway
Child terms with annotated genes: hypertrophic cardiomyopathy pathway (83); arrhythmogenic right ventricular cardiomyopathy pathway (74); dilated cardiomyopathy pathway (90); myocarditis pathway (70)
